Gene set: Ventricular Tachycardia
Species: Homo sapiens
Database: Harmonizome dataset DisGeNET Gene-Disease Associations
Link: https://www.disgenet.org/browser/0/1/0/C1631597
Set type: disease
Association: gene-disease associations curated from genetic association studies
Measurement: genetic association by data aggregation from genome-wide association and other genetic association studies

Genes (29):
CNTN3 KRIT1 CALM1 CAVIN1 SCN10A FXN TECRL SNAP91 KCNQ1 CALM3 RYR1 KCNH2 CAMKMT TRDN CTRL AIP KCNE2 ASPH FKBP1B CALM2 KCNE1 KCNJ2 RYR2 CACNA1S CASQ2
THEM5 PICALM SCN5A ANK2
